ERAP1
Homo sapiens, miEAA, miRTarBase mature

microRNAs (9):
hsa-miR-106b-5p, hsa-miR-17-5p, hsa-miR-20a-5p, hsa-miR-20b-5p, hsa-miR-26b-5p, hsa-miR-335-5p, hsa-miR-519d-3p, hsa-miR-92a-3p, hsa-miR-93-5p
